Organism: Rattus norvegicus
Source: Rat Genome Database disease ontology annotations
Evidence codes: ISO sequence orthology

Genes annotated directly (2):
- Elane (elastase, neutrophil expressed): ISO from CTD; ISO from OMIM; ISO from ClinVar PMID:10581030
- Tcirg1 (T-cell immune regulator 1, ATPase H+ transporting V0 subunit A3): ISO from ClinVar PMID:24753205

Disease: severe congenital neutropenia 1
A severe congenital neutropenia that has material basis in heterozygous mutation in the neutrophil elastase gene on chromosome 19p13.
Identifier: DOID:0080625
Synonyms: SCN1; severe congenital neutropenia, autosomal dominant 1
Parent terms: is a autosomal dominant severe congenital neutropenia
